Organism: Mus musculus
Source: miEAA, GO Annotations indirect mature

microRNAs (19):
- mmu-miR-1187
- mmu-miR-1198-5p
- mmu-miR-149-5p
- mmu-miR-1912-3p
- mmu-miR-1943-5p
- mmu-miR-24-3p
- mmu-miR-297a-5p
- mmu-miR-297b-5p
- mmu-miR-297c-5p
- mmu-miR-301b-3p
- mmu-miR-425-5p
- mmu-miR-466a-5p
- mmu-miR-466e-5p
- mmu-miR-466p-5p
- mmu-miR-5098
- mmu-miR-511-3p
- mmu-miR-665-3p
- mmu-miR-690
- mmu-miR-758-3p

microRNA set: G protein-coupled serotonin receptor activity (GO:0004993)
